Organism: Homo sapiens
Source: miEAA, miRWalk Pathways mature

microRNAs (10):
hsa-let-7b-5p, hsa-miR-1-3p, hsa-miR-138-5p, hsa-miR-148b-3p, hsa-miR-155-5p, hsa-miR-197-3p, hsa-miR-26b-5p, hsa-miR-29a-3p, hsa-miR-30c-5p, hsa-miR-423-5p

microRNA set: P05726 2 arachidonoylglycerol biosynthesis
